Organism: Homo sapiens
Source: Harmonizome dataset DISEASES Text-mining Gene-Disease Association Evidence Scores
Set type: disease
Association: gene-disease associations from automated text-mining of biomedical literature
Measurement: association by text-mining

Genes (8):
- NAAA (N-acylethanolamine acid amidase)
- CTPS1 (CTP synthase 1)
- THPO (thrombopoietin)
- WT1 (WT1 transcription factor)
- SERPINC1 (serpin family C member 1)
- GOT1 (glutamic-oxaloacetic transaminase 1)
- IFNA1 (interferon alpha 1)
- GOT2 (glutamic-oxaloacetic transaminase 2)

Gene list: acquired thrombocytopenia
